Organism: Homo sapiens
Source: Harmonizome dataset GO Biological Process Annotations 2015
Set type: biological process

Genes (450):
SMAP1, EPHA4, RASGRP3, PSD, DEPDC5, ARFGEF2, VAV2, DENND3, ADAP2, RGS19, FAM13B, AXIN2, PLEKHG3, KALRN, RGS2, GAPVD1, ARFGAP1, ARHGAP35, RASA4, ARHGEF12, AGAP3, FZD10, RCC1, ARHGAP9, ARHGAP4,
STARD13, LAMTOR5, NDEL1, RGS8, RGS12, DOCK10, PLXNB2, ARHGEF25, RGS14, FBXO8, SEMA4D, ECT2, TBCD, CHN2, NTRK1, ERRFI1, SFRP1, CHM, SBF2, FICD, SIPA1, ARHGAP29, ARFGAP2, RGS1, NTRK2,
RAPGEF1, RASAL3, MCF2, ARHGAP26, TBC1D10A, TBC1D14, RAPGEFL1, VAV1, ALDH1A1, TBC1D22B, ARHGEF19, ARHGAP32, RALGPS1, POPDC1, RAP1GDS1, OBSCN, ARFGEF1, ARHGEF10L, ITSN2, RAB3IL1, ASAP2, CYTH4, RANBP1, RIC1, RGS13,
CDKL5, EPHA1, ARHGEF39, DEPDC1, DNMBP, ARHGAP42, RALGPS2, FAM13A, TBC1D25, ARHGEF33, ARHGAP45, ARHGAP18, ARHGAP23, TBC1D2B, IQSEC1, LOC101060321, PROM2, LOC102723859, ARHGEF6, HRAS, NGEF, ELMOD2, SNX13, AMOT, RACGAP1,
RALGDS, ACAP2, CCL19, ARHGAP30, EVI5L, RAPGEF2, RANGAP1, ARHGAP31, RGS17, ARHGEF37, DEPDC1B, EPHB3, RAB3GAP2, ARHGDIA, PSD4, FNIP1, TIAM1, DENND1B, LAMTOR2, TBC1D12, ARHGDIB, ARHGEF18, RGS3, CDC42EP2, ARHGAP27,
DENND2A, PLXNB3, AKAP13, MYO9A, RABGEF1, RASA2, VAV3, PLEKHG1, RPGR, AGAP7P, BNIP2, RAP1GAP, GSK3B, ARL2, TBC1D20, FGD3, ARHGAP21, RASGEF1B, DIS3, ARHGEF40, RGL4, ARAP1, PSD2, DENND2C, AGAP9,
DENND2B, RASGEF1A, ASAP1, TBC1D26, FGD6, RGL1, F11R, ARHGEF26, SIPA1L1, EPHA3, RAPGEF6, NET1, ARHGAP24, RACK1, PLEKHG4B, DENND2D, EPS8L1, CAV2, EIF2B2, GIT1, SGSM3, ARHGAP11B, FGD5, CHN1, EPS8L2,
GIT2, LRRK2, PLEKHG5, RAPGEF4, RABGAP1, ARAP2, AFDN, CPEB2, RASIP1, ARHGAP11A, FARP2, RAB3GAP1, RGS18, ARHGEF17, RASGRF1, PGAM5, ALS2, ARHGAP12, SYNGAP1, FFAR1, STARD8, ARFGAP3, RASGRF2, AGAP2, AJUBA,
ARHGEF10, SNX9, SH2D3C, TBC1D8B, MON2, CYTH2, LOC101060376, ARAP3, TBC1D9B, USP17L2, RASAL2, SIPA1L2, USP6NL, ARHGAP20, ARHGAP5, PTGIR, EPHA5, RIC8B, ECT2L, DENND1C, AGAP11, TRAPPC4, RASA3, TBC1D22A, DENND1A,
TRIO, SH2D3A, TBC1D1, AGAP4, SGSM2, RAB3IP, OPHN1, TAGAP, RAPGEF3, RGS9, RGL2, RGS11, FGD1, ABR, KNDC1, ARRB2, RABGAP1L, RALBP1, HTR2B, RASA1, DENND4C, RAP1A, SH3BGRL3, GARNL3, ARHGDIG,
SOS2, TMED2, ACAP3, PLEKHG6, CYTH3, ARHGAP1, ARHGEF9, CCL24, MCF2L2, HACD3, BCAS3, ARHGEF1, TBC1D30, ARRB1, ALS2CL, P2RY12, RASAL1, LAMTOR4, ARHGAP6, EZH2, DOCK1, AGAP5, DOCK6, PTPRN2, ARHGAP17,
RINL, PREX2, TBC1D21, ARHGAP8, RGP1, DOCK3, DENND4B, RASA4B, DOCK2, PCP2, RGS4, RCBTB2, RANBP10, DOCK4, RGS7, CCL11, SH3BP1, TRAPPC1, SRGAP1, RIN2, RAP1GAP2, JUN, LAMTOR3, ARHGAP22, PIN1,
TBC1D2, ARHGEF3, VPS9D1, TBC1D5, GMIP, LIMS1, ARHGAP10, SBF1, RASGRP4, ACAP1, HERC2, GCGR, TBC1D24, RASGRP2, ERBB2, ARHGEF7, RABIF, THY1, ITSN1, ARHGAP36, GNAO1, TBC1D10B, TBC1D17, GDI2, IQGAP1,
DOCK8, MADD, SMAP2, DENND5B, SIPA1L3, STMN3, RASGEF1C, BCAR3, SH3BP4, IQSEC3, ARHGAP15, RGS5, EFNA5, NF1, ARHGEF2, CRK, SPATA13, NCKAP1L, RGS21, PLEKHG4, CCL26, DOCK5, WNT11, DENND6A, ARHGEF38,
LAMTOR1, ADAP1, RIN1, RGS20, RANGRF, PLEKHG2, PKP4, DAB2IP, FGD4, EIF2B3, CD40, FLACC1, AGRN, CYTH1, ASAP3, SOS1, BCR, PLCB1, OCRL, TIAM2, PTK2, ADCYAP1, ARHGAP33, S100A10, SRGAP3,
SERGEF, ARFGEF3, GNAQ, RAPGEF5, AGAP1, CHML, SOD1, RGL3, GDI1, NPRL3, ELMOD1, MCF2L, BIN1, TBC1D13, RGS22, TBC1D19, RABEP1, ANKRD27, RIC8A, TBC1D10C, ARHGAP25, SNX18, ARHGAP19, ARHGAP44, TBC1D16,
RGS10, PLXNB1, ITGB1BP1, TBC1D8, RGS16, TBXA2R, PRKG1, MYO9B, NPRL2, DOCK11, RGS6, GRTP1, PREX1, EIF2B5, DOCK9, RABEP2, AGAP6, DENND4A, DENND6B, DLC1, AXIN1, GDPGP1, SRGAP2, ARHGEF11, ARHGEF28,
EIF2B4, TBC1D15, RSU1, FGD2, ARHGEF15, GBF1, DENND5A, IQSEC2, PSD3, RIN3, TBC1D9, ARHGEF5, FARP1, TSC2, TBC1D3H, TBC1D4, RCC2, PLCE1, ADRB1, LLGL1, RP2, PLEKHG7, HERC1, EIF2B1, EVI5

Gene set: regulation of gtpase activity
Any process that modulates the rate of GTP hydrolysis by a GTPase. (Gene Ontology, GO_0043087)
Link: http://amigo.geneontology.org/amigo/term/GO:0043087
